Curated Gene Ontology annotations of one organism
Evidence codes: IDA direct assay

kievitone hydratase activity (molecular function, GO:0050015)
- khs (Kievitone hydratase): enables, IDA PMID:7655061

detoxification of nitrogen compound (biological process, GO:0051410)
- khs: involved in, IDA PMID:7655061

phytoalexin catabolic process (biological process, GO:0052316)
- khs: involved in, IDA PMID:7655061

Organism: Fusarium phaseoli
